Organism: Drosophila melanogaster
Source: FlyEnrichr library GO Biological Process GeneRIF
Set type: genes linked to the term through PubMed papers that mention both

Genes (20):
ari-1 zuc gcl polo aub Cbp80 armi HDAC4 AGO3 park asf1 dlp His3.3A wdb piwi mei-S332 Sik3 wrd Cul3 tor

Gene set: nucleus localization (GO:0051647)
